Organism: Homo sapiens
Source: Enrichr library DisGeNET
Set type: genes associated with a disease
Resource: https://www.disgenet.org

Genes (184):
ABCB1, ABCC2, ABCG2, ACACA, AGT, AGTR1, AHSA1, AIMP2, AKR1B1, AKR1C3, AKT1, ALB, APC, ARMC5, ARMH4, ATM, ATN1, ATP1A1, ATP2B3, BAP1, BMP2, BMP5, BMS1, BRAF, CD40,
CDKN1C, CDKN2A, CDKN3, CHGA, CHST3, CITED2, CORO7, CRK, CTNNB1, CXCL10, CXCL8, CYP11A1, CYP11B2, CYP17A1, CYP19A1, CYP2A6, CYP2B6, DAXX, DCUN1D1, DEL11P13, DHCR24, DICER1, DLK1, EDN1, EDNRB,
EGF, EGFR, EPHB2, ERCC1, ESR1, ESR2, ESRRA, FGF2, FOLH1, GATA4, GATA6, GDE1, GEMIN2, GFAP, GHRHR, GIPR, GNAS, GNRH1, GRAP2, GRN, H19, H19-ICR, H3-3A, HLA-DRB1, HRAS,
HTR7, IFNB1, IGF1R, IGF2, IGF2R, IGFBP2, IL4R, INHA, IRS1, JAG1, KCNA3, KCNJ5, KCNQ1, KCNQ1OT1, KLHL1, KRAS, KRT5, LHCGR, LIFR, LIN28A, LPL, MAPK1, MAPK14, MATR3, MC2R,
MED12, MEN1, MET, MIR184, MIR195, MIR200B, MIR210, MIR483, MRAP2, MSH2, MUTYH, NGF, NHERF2, NOTCH1, NR0B1, NR4A2, NR5A1, NRAS, NSD1, PCLAF, PCP4, PDE11A, PGR, PIK3CA, PML,
POLDIP2, POMC, PPARG, PPIG, PRKACA, PRKAR1A, PTN, PTTG1, RARRES2, RASSF1, RASSF7, RB1, REN, RNF19A, RNF31, RRM1, SCAF11, SCARB1, SCP2, SDHC, SEMA6A, SF1, SGK1, SH3KBP1, SHH,
SLC12A7, SLC14A2, SLC25A1, SMARCA4, SPARC, SPHK1, SPP1, SST, STAR, STAT5A, STAT5B, SULT1E1, SYCE1L, SYP, TARBP2, TBC1D9, TBX2, TCF21, TERT, TFE3, TGFBR2, THBS1, TNF, TOP2A, TP53,
TSC1, TYMS, UTS2, VIM, VIP, VSNL1, ZEB2, ZNF367, ZNRF3

Gene list: Adrenocortical carcinoma
